HMDB Metabolites of Enzymes
Organism: Homo sapiens
Source: Harmonizome
Biomolecular interactions between metabolites and proteins, such as processing enzymes, curated from literature

Disialosyl galactosyl globoside: ST6GALNAC6
Prednisone: ABCB1, CYP2C19, CYP3A4, SLCO1A2
  A synthetic glucocorticoid drug that is particularly effective as an immunosuppressant, and affects virtually all of the immune system. Prednisone is a prodrug that is converted by the liver into prednisolone (a beta-hydroxy group instead of the oxo group at position 11), which is the active drug and also a steroid. (Chemical Entities of Biological Interest Ontology, CHEBI_8382)
Trypanothione disulfide: RRM1, RRM2, RRM2B
  Trypanothione disulfide is the oxidized form of N(1),N(8)-bis(glutathionyl)-spermidine from the insect-parasitic trypanosomatid Crithidia fasciculata. (Chemical Entities of Biological Interest Ontology, CHEBI_35490)
Olsalazine: IFNG, TPMT
PG(18:2(9Z,12Z)/22:6(4Z,7Z,10Z,13Z,16Z,19Z)): LPGAT1
Pimecrolimus: CYP3A4, FKBP1A, MTOR
Maraviroc: CCR5, CYP3A4
17a,21-Dihydroxypreg-nenolone: CYP11B1, CYP11B2, CYP21A2, HSD3B1, HSD3B2
D-Xylulose: XYLB
  The D-enantiomer of xylulose. (Chemical Entities of Biological Interest Ontology, CHEBI_17140)
Acetylcysteine: GLYAT, GLYATL1, GLYATL2, SLCO1B1
Tadalafil: CYP3A4, PDE11A, PDE5A
CDP-DG(16:0/18:0): CDIPT, CDS1, CDS2, PGS1
Fosaprepitant: CYP1A2, CYP2C19, CYP3A4, TACR1
  A morpholine derivative that is the (1R)-1-[3,5-bis(trifluoromethyl)phenyl]ethyl ether of (3-{[(2R,3S)-3-(4-fluorophenyl)-2-hydroxymorpholin-4-yl]methyl}-5-oxo-4,5-dihydro-1H-1,2,4-triazol-1-yl)phosphonic acid. (Chemical Entities of Biological Interest Ontology, CHEBI_64321)
CL(20:4(8Z,11Z,14Z,17Z)/20:2(11Z,14Z)/18:2(9Z,12Z)/18:2(9Z,12Z)): APOH, CRLS1, LCLAT1
L-4-Hydroxyglutamate semialdehyde: ALDH4A1, PRODH
CDP-DG(18:1(9Z)/22:6(4Z,7Z,10Z,13Z,16Z,19Z)): CDIPT, CDS1, CDS2, PGS1
Delta7-Avenasterol: SC5D
  A steroid that has formula C29H48O. (Chemical Entities of Biological Interest Ontology, CHEBI_80096)
L-Dopachrome: DCT, MIF, TYR
  The L-enantiomer of dopachrome. (Chemical Entities of Biological Interest Ontology, CHEBI_15772)
Cetirizine: CYP3A43, HRH1
  A member of the class of piperazines that is piperazine in which the hydrogens attached to nitrogen are replaced by a (4-chlorophenyl)(phenyl)methyl and a 2-(carboxymethoxy)ethyl group respectively. (Chemical Entities of Biological Interest Ontology, CHEBI_3561)
5,6-Dihydrouridine: DUS1L, DUS2, DUS3L, DUS4L
  The uridine derivative obtained by formal hydrogenation of the endocyclic double bond in the uracil ring. (Chemical Entities of Biological Interest Ontology, CHEBI_23774)
CL(18:2(9Z,12Z)/18:2(9Z,12Z)/18:1(9Z)/18:1(9Z)): APOH, CRLS1, LCLAT1
17a,20a-Dihydroxycholesterol: CYP11A1, CYP17A1
CL(22:6(4Z,7Z,10Z,13Z,16Z,19Z)/20:4(5Z,8Z,11Z,14Z)/18:3(9Z,12Z,15Z)/18:2(9Z,12Z)): APOH, CRLS1, LCLAT1
Diphenhydramine: CYP2D6, CYP3A4, HRH1
  An ether that is the benzhydryl ether of 2-(dimethylamino)ethanol. It is a H1-receptor antagonist used as a antipruritic and antitussive drug. (Chemical Entities of Biological Interest Ontology, CHEBI_4636)
Hydrocortamate: CYP3A4
  A glycinyl ester that has formula C27H41NO6. (Chemical Entities of Biological Interest Ontology, CHEBI_50851)
Trifluridine: SLC22A6, TK1, TYMP, TYMS
Delphinidin 3-rhamnoside 5-glucoside: NMNAT3
Mepivacaine: SCN10A
  A piperidinecarboxamide in which N-methylpipecolic acid and 2,6-dimethylaniline have combined to form the amide bond. It is used as a local amide-type anaesthetic. (Chemical Entities of Biological Interest Ontology, CHEBI_6759)
Tacrolimus: ABCB1, CYP3A4, CYP3A5, CYP3A7, FKBP1A
NPC: CES1, CES2
  A pyranoindolizinoquinoline that has formula C28H30N4O6. (Chemical Entities of Biological Interest Ontology, CHEBI_80552)
